DG(22:4(7Z,10Z,13Z,16Z)/18:3(9Z,12Z,15Z)/0:0)
Homo sapiens, Harmonizome dataset HMDB Metabolites of Enzymes

Link: http://www.hmdb.ca/metabolites/HMDB07685
Set type: metabolite
Association: protein-metabolite associations by manual literature curation
Measurement: association by literature curation

Genes (120):
AGK AKAP13 ARAF ARHGAP29 ARHGAP45 ARHGEF2 ARHGEF28 AWAT1 AWAT2 BRAF CDC42BPA CDC42BPB CDC42BPG CDIPT CDS1 CDS2 CEL CHN1 CHN2 CHPT1 CIT DAGLA DAGLB DEF8 DGAT1
DGAT2 DGAT2L6 DGKA DGKB DGKD DGKE DGKG DGKH DGKI DGKK DGKQ DGKZ GAL3ST1 GMIP KSR1 KSR2 LIPC LIPE LIPF LIPG LPL MOGAT1 MOGAT2 MOGAT3 MYO9A
MYO9B PCYT1A PDZD8 PGS1 PITPNM1 PLCB1 PLCB2 PLCB3 PLCB4 PLCD1 PLCD3 PLCD4 PLCE1 PLCG1 PLCG2 PLCH1 PLCH2 PLCZ1 PLEKHM1 PLEKHM1P1 PLEKHM3 PLPP1 PLPP2 PLPP3 PNLIP
PNLIPRP1 PNLIPRP2 PNLIPRP3 PNPLA2 PNPLA3 PNPLA4 PRKCA PRKCB PRKCD PRKCE PRKCG PRKCH PRKCI PRKCQ PRKCZ PRKD1 PRKD2 PRKD3 RACGAP1 RAF1 RAPGEF2 RASGRP1 RASGRP2 RASGRP3 RASGRP4
RASSF1 RASSF5 ROCK1 ROCK2 SGMS1 SGMS2 SNTG1 STAC STAC2 STAC3 TNS2 TRPC3 TRPC6 TRPC7 UNC13A UNC13B UNC13C VAV1 VAV2 VAV3
